Organism: Homo sapiens
Source: DSigDB
Evidence: text mining of abstracts

Genes named with it (1):
- CD4 (CD4 molecule): PMID 19838128, 23575194, 20104120, 21914277, 22658063, 21397277

Compound: didanosine
